Organism: Homo sapiens
Source: Enrichr library Rummagene transcription factors
Set type: gene sets mined from supplementary tables of open-access papers
Resource: https://rummagene.com/

Genes (302):
AKT1, ANAPC7, APAF1, APC, APPBP2, AR, ARHGAP17, ARID4B, ATF2, ATF7IP, AURKA, BABAM2, BAZ1B, BCR, BID, BLM, BRCA2, BRD4, BRF1, BTBD2, BTG1, CABIN1, CALM1, CASP2, CASP4,
CASP5, CASP8, CBX5, CCND1, CDC16, CDC27, CDC42, CDCA5, CDH1, CDK4, CDKN2A, CDKN2C, CEBPB, CFLAR, CHD3, CHD4, CHEK1, CHEK2, CHUK, COP1, COPS5, CREBBP, CSNK1A1, CSTF2, CTBP1,
CTNNB1, CTTN, DAXX, DEK, DHX30, DNMT1, DPH1, DST, E2F1, E2F3, EEF1G, EGFR, EHMT2, EIF3C, EIF3CL, EIF3E, EIF3F, EMD, ESR1, ESR2, EZR, FASLG, FGFR1, FN1, FOXO3,
FTH1, FUS, GAPDH, GLI3, GNAS, GRB2, GSK3B, GTF2A1, GTF2E2, GTF2F1, H1-2, H2AX, H3-3A, H3-5, HDAC1, HDAC2, HDAC3, HDAC4, HDAC5, HDGF, HERC1, HERC2, HERPUD1, HES1, HMGA1,
HMOX2, HNF1A, HNF4A, HNRNPC, HNRNPCL1, HNRNPCL2, HNRNPCL4, HNRNPK, HOXD8, HSPA4, HSPA5, HSPA8, IKBKB, IKBKG, ING1, JUNB, KAT2B, KAT5, KDM1A, KLF1, KLF5, KMT2A, KMT2E, KPNB1, L3MBTL1,
LMO2, LMO7, LRIF1, LRRK2, MAGED1, MAP1LC3B, MAP1LC3B2, MAPK1, MAPK14, MAPK8, MBD2, MDC1, MDM2, MEF2D, MEN1, MGMT, MICOS10-NBL1, MORF4L1, MORF4L2, MRE11, MSH2, MSN, MTA1, MTA2, MTOR,
MYCN, NBL1, NCOA2, NCOA3, NCOA6, NCOR1, NEDD8, NFKB1, NFYA, NONO, NOP2, NR1H3, NR3C1, NSD2, NUCLEOLIN, OGA, PACSIN1, PDGFRB, PEA15, PIAS2, PIAS3, PIAS4, PIK3CA, PIN1, PLAT,
PML, POGZ, POLR2A, POU2F1, PPID, PPP1CA, PQBP1, PRKCI, PRKDC, PRKN, PSEN2, PSMA1, PSMC5, PSMD11, PTGS2, QTRT1, RAD1, RAD51, RB1, RB1CC1, RBBP5, RBBP7, RCHY1, REST, RFC1,
RIPK1, RNF146, RPA2, RPL5, RPS6KA3, RPS6KB1, RPS7, RUNX1, RUVBL1, RUVBL2, RYBP, SAP18, SATB1, SERBP1, SERPINB9, SET, SETSIP, SF3B1, SIN3A, SIN3B, SIRT2, SKI, SLF2, SMAD1, SMAD3,
SMAD7, SMARCA2, SMARCA4, SMARCA5, SMARCAD1, SMARCB1, SMARCC1, SMARCE1, SMN1, SMN2, SOX2, SRC, SREBF1, SREBF2, SRRM1, STAT1, STAT3, STIP1, STUB1, SUMO2, SUPT7L, TADA2A, TAF1A, TAF2, TAF6,
TAF6L, TBP, TERF1, TERF2IP, TK1, TMPO, TNFRSF10A, TNFRSF10B, TNFRSF10C, TNFRSF10D, TOP1, TOP2B, TOPORS, TP53, TP53BP1, TP53BP2, TRAF2, TRAF6, TRIM24, TRIM28, TRRAP, TSG101, TUBA1A, TXN, UBC,
UBE2I, UBE2J1, UBE2L6, UBE3A, UBE4B, UCHL5, UIMC1, UNC119, USF1, USP7, VAV1, VDR, WASL, WBP4, WDR33, WT1, WWOX, XRCC5, YBX1, YWHAZ, YY1, ZBTB16, ZBTB7A, ZHX1, ZMYND11,
ZNF24, ZNF691

Gene set: PMC3669416-pone.0064838.s001.xls-mHTT-RELA RELA
Study: PMC3669416
